# body wall muscle cell polarization variant

Organism: Caenorhabditis elegans
Source: WormBase phenotype annotations

Variations in the accumulation of muscle proteins at membranes where adjacent muscle cells contact each other and the hypodermis compared to control. In C. elegans, during early embryonic body wall muscle development, muscle, basement membrane, and hypodermal components are all colocalized in a continuous linear structure at the site of muscle-hypodermal contact.

Genes whose perturbation gives this phenotype (4):
- pat-2 (Integrin alpha pat-2): (allele) WBPaper00001894
- pat-3 (Integrin beta pat-3): (allele) WBPaper00001894
- unc-112 (Protein unc-112): (allele) WBPaper00001894
- unc-52 (Basement membrane proteoglycan;Basement membrane-specific heparan sulfate proteoglycan core protein;Ig-like domain-containing protein): (allele) WBPaper00001894

Identifier: WBPhenotype:0001571
Parent terms: is a body wall muscle morphology variant
